# CREM (cAMP responsive element modulator) (part 1 of 4)

Organism: Homo sapiens
Source: TFLink, small- and large-scale evidence

Targets (12986):
A2M, AAAS, AACS, AAGAB, AAK1, AAMDC, AAMP, AANAT, AAR2, AARD, AARS1, AARS2, AARSD1, AASDH, AASDHPPT, AASS, AATF, ABAT, ABCA10, ABCA2, ABCA3, ABCA4, ABCA5, ABCA7, ABCA8,
ABCB10, ABCB6, ABCB7, ABCB8, ABCB9, ABCC1, ABCC10, ABCC2, ABCC3, ABCC4, ABCC5, ABCD1, ABCD2, ABCD3, ABCD4, ABCE1, ABCF1, ABCF2, ABCF3, ABCG1, ABCG5, ABHD10, ABHD11, ABHD12, ABHD13,
ABHD14A, ABHD14A-ACY1, ABHD14B, ABHD15, ABHD16A, ABHD17A, ABHD17B, ABHD18, ABHD2, ABHD3, ABHD4, ABHD5, ABHD6, ABHD8, ABI1, ABI2, ABI3BP, ABITRAM, ABL1, ABL2, ABLIM1, ABLIM2, ABLIM3, ABR, ABRACL,
ABRAXAS1, ABRAXAS2, ABT1, ABTB1, ABTB2, ABTB3, ACAA1, ACAA2, ACACA, ACAD10, ACAD11, ACAD8, ACAD9, ACADM, ACADS, ACADSB, ACADVL, ACAP2, ACAP3, ACAT1, ACAT2, ACBD3, ACBD4, ACBD5, ACBD6,
ACBD7, ACCS, ACD, ACE, ACE2, ACER2, ACER3, ACHE, ACIN1, ACKR2, ACKR3, ACLY, ACO1, ACO2, ACOT13, ACOT2, ACOT7, ACOT8, ACOT9, ACOX1, ACOX2, ACOX3, ACOXL, ACP1, ACP2,
ACP3, ACP5, ACP6, ACR, ACRBP, ACSBG2, ACSF2, ACSF3, ACSL1, ACSL3, ACSL4, ACSL5, ACSL6, ACSM1, ACSM3, ACSM4, ACSS2, ACTA2, ACTB, ACTG1, ACTL6A, ACTL6B, ACTL8, ACTL9, ACTMAP,
ACTN1, ACTN2, ACTN3, ACTN4, ACTR10, ACTR1A, ACTR1B, ACTR2, ACTR3, ACTR3B, ACTR3C, ACTR5, ACTR6, ACTR8, ACTRT3, ACVR1, ACVR1B, ACVR2A, ACVR2B, ACVRL1, ACY1, ACY3, ACYP1, ACYP2, ADA,
ADAD2, ADAM10, ADAM11, ADAM15, ADAM17, ADAM19, ADAM22, ADAM28, ADAM29, ADAM8, ADAM9, ADAMTS10, ADAMTS13, ADAMTS14, ADAMTS17, ADAMTS18, ADAMTS3, ADAMTS4, ADAMTS6, ADAMTSL4, ADAMTSL5, ADAP1, ADAP2, ADAR, ADARB1,
ADARB2, ADAT1, ADAT2, ADAT3, ADCK1, ADCK2, ADCK5, ADCY1, ADCY4, ADCY7, ADCY8, ADCYAP1, ADD1, ADD2, ADD3, ADGB, ADGRA2, ADGRA3, ADGRB1, ADGRB3, ADGRD1, ADGRE2, ADGRE3, ADGRE5, ADGRF2P,
ADGRF3, ADGRG1, ADGRG2, ADGRG3, ADGRG7, ADGRL1, ADGRV1, ADH4, ADH5, ADH6, ADHFE1, ADIPOR1, ADIPOR2, ADIRF, ADISSP, ADK, ADM, ADNP, ADNP2, ADO, ADORA2A, ADPGK, ADPRH, ADPRHL1, ADPRM,
ADPRS, ADRA1A, ADRA1D, ADRA2A, ADRA2B, ADRB1, ADRM1, ADSL, ADSS1, ADSS2, AEBP2, AEN, AFAP1, AFDN, AFF1, AFF3, AFF4, AFG1L, AFG2A, AFG2B, AFG3L2, AFM, AFMID, AFP, AFTPH,
AGA, AGAP1, AGAP2, AGAP3, AGBL2, AGBL3, AGBL5, AGFG1, AGFG2, AGGF1, AGK, AGL, AGMAT, AGO1, AGO2, AGO3, AGO4, AGPAT1, AGPAT2, AGPAT3, AGPAT4, AGPAT5, AGPS, AGRN, AGT,
AGTPBP1, AGTRAP, AHCTF1, AHCY, AHCYL1, AHCYL2, AHDC1, AHI1, AHNAK, AHNAK2, AHR, AHRR, AHSA1, AHSA2P, AHSG, AICDA, AIDA, AIF1L, AIFM1, AIFM2, AIG1, AIM2, AIMP1, AIMP2, AIP,
AIRE, AIRIM, AJAP1, AJM1, AJUBA, AK1, AK2, AK3, AK4, AK6, AK7, AK9, AKAP1, AKAP10, AKAP11, AKAP12, AKAP13, AKAP17A, AKAP3, AKAP5, AKAP7, AKAP8, AKAP8L, AKAP9, AKIP1,
AKIRIN1, AKIRIN2, AKNA, AKNAD1, AKR1A1, AKR1B1, AKR1B15, AKR1C1, AKR1C4, AKR1D1, AKR1E2, AKR7A2, AKT1, AKT1S1, AKT2, AKT3, AKTIP, ALAD, ALAS1, ALB, ALCAM, ALDH16A1, ALDH18A1, ALDH1A1, ALDH1A2,
ALDH1B1, ALDH1L1, ALDH1L2, ALDH2, ALDH3A1, ALDH3A2, ALDH3B1, ALDH3B2, ALDH4A1, ALDH5A1, ALDH6A1, ALDH7A1, ALDOA, ALDOC, ALG1, ALG10, ALG10B, ALG11, ALG12, ALG13, ALG14, ALG2, ALG3, ALG5, ALG6,
ALG8, ALG9, ALK, ALKBH1, ALKBH2, ALKBH3, ALKBH4, ALKBH5, ALKBH6, ALKBH7, ALKBH8, ALMS1, ALOX15, ALOX5, ALOX5AP, ALOXE3, ALPK1, ALPK3, ALPL, ALS2, ALX4, ALYREF, AMACR, AMBP, AMBRA1,
AMD1, AMDHD1, AMDHD2, AMER1, AMER3, AMFR, AMHR2, AMIGO1, AMIGO2, AMIGO3, AMMECR1, AMMECR1L, AMN1, AMOTL1, AMOTL2, AMPD2, AMPD3, AMT, AMZ2, ANAPC1, ANAPC10, ANAPC11, ANAPC13, ANAPC15, ANAPC16,
ANAPC2, ANAPC4, ANAPC5, ANAPC7, ANG, ANGEL1, ANGEL2, ANGPT1, ANGPTL4, ANGPTL6, ANK1, ANK2, ANK3, ANKFY1, ANKH, ANKHD1, ANKHD1-EIF4EBP3, ANKIB1, ANKLE1, ANKLE2, ANKMY1, ANKMY2, ANKRA2, ANKRD1, ANKRD10,
ANKRD11, ANKRD12, ANKRD13A, ANKRD13B, ANKRD13C, ANKRD13C-DT, ANKRD13D, ANKRD16, ANKRD17, ANKRD18B, ANKRD20A4P, ANKRD23, ANKRD24, ANKRD26, ANKRD27, ANKRD28, ANKRD31, ANKRD33, ANKRD33B, ANKRD34A, ANKRD36, ANKRD36B, ANKRD37, ANKRD39, ANKRD40,
ANKRD42, ANKRD44, ANKRD46, ANKRD49, ANKRD50, ANKRD52, ANKRD53, ANKRD54, ANKRD6, ANKRD60, ANKRD62, ANKRD63, ANKRD9, ANKS1A, ANKS1B, ANKS3, ANKS4B, ANKS6, ANKZF1, ANLN, ANO10, ANO6, ANO7, ANO8, ANP32A,
ANP32B, ANP32E, ANPEP, ANTKMT, ANTXR1, ANTXR2, ANTXRL, ANXA1, ANXA11, ANXA2, ANXA2R, ANXA3, ANXA4, ANXA5, ANXA6, ANXA7, AOC1, AOPEP, AP1AR, AP1B1, AP1G1, AP1G2, AP1M1, AP1S1, AP1S2,
AP1S3, AP2A1, AP2A2, AP2B1, AP2M1, AP2S1, AP3B1, AP3B2, AP3D1, AP3M1, AP3M2, AP3S1, AP3S2, AP4B1, AP4E1, AP4M1, AP4S1, AP5B1, AP5M1, AP5S1, AP5Z1, APAF1, APBA1, APBA2, APBA3,
APBB1, APBB1IP, APBB2, APBB3, APC, APC2, APEH, APELA, APEX1, APEX2, APH1A, APH1B, API5, APIP, APLF, APLNR, APLP2, APMAP, APOA1, APOA2, APOA5, APOB, APOBEC3B, APOBEC3C, APOBEC3D,
APOBEC3F, APOBEC3G, APOBEC3H, APOBR, APOC2, APOC3, APOC4, APOE, APOF, APOH, APOL1, APOL2, APOL6, APOLD1, APOM, APOO, APOOL, APP, APPBP2, APPL1, APPL2, APRT, APTX, AQP1, AQP10,
AQP11, AQP2, AQP6, AQP8, AQR, ARAF, ARAP1, ARAP2, ARAP3, ARB2A, ARC, ARCN1, AREG, AREL1, ARF1, ARF3, ARF4, ARF5, ARF6, ARFGAP1, ARFGAP2, ARFGAP3, ARFGEF1, ARFGEF2, ARFGEF3,
ARFIP1, ARFIP2, ARFRP1, ARG1, ARG2, ARGLU1, ARHGAP1, ARHGAP10, ARHGAP11B, ARHGAP12, ARHGAP15, ARHGAP17, ARHGAP18, ARHGAP19, ARHGAP21, ARHGAP22, ARHGAP23, ARHGAP24, ARHGAP25, ARHGAP26, ARHGAP28, ARHGAP29, ARHGAP30, ARHGAP31, ARHGAP32,
ARHGAP33, ARHGAP4, ARHGAP40, ARHGAP42, ARHGAP44, ARHGAP45, ARHGDIA, ARHGDIB, ARHGEF1, ARHGEF10, ARHGEF11, ARHGEF12, ARHGEF15, ARHGEF16, ARHGEF17, ARHGEF18, ARHGEF19, ARHGEF2, ARHGEF25, ARHGEF3, ARHGEF37, ARHGEF38, ARHGEF39, ARHGEF7, ARHGEF9,
ARID1A, ARID1B, ARID2, ARID3A, ARID3B, ARID4A, ARID4B, ARID5A, ARID5B, ARIH1, ARIH2, ARIH2OS, ARK2C, ARK2N, ARL1, ARL10, ARL13B, ARL14EP, ARL14EPL, ARL15, ARL16, ARL17A, ARL2, ARL2-SNX15, ARL2BP,
ARL3, ARL4A, ARL4D, ARL5A, ARL5B, ARL6, ARL6IP1, ARL6IP5, ARL6IP6, ARL8A, ARL8B, ARMC1, ARMC10, ARMC2, ARMC5, ARMC6, ARMC7, ARMC8, ARMC9, ARMCX1, ARMCX2, ARMCX3, ARMCX5, ARMCX6, ARMH1,
ARMH3, ARMH4, ARNT, ARNT2, ARPC1A, ARPC1B, ARPC2, ARPC3, ARPC4, ARPC4-TTLL3, ARPC5, ARPC5L, ARPP19, ARRB1, ARRB2, ARRDC1, ARRDC2, ARRDC3, ARRDC4, ARRDC5, ARSA, ARSB, ARSD, ARSF, ARSG,
ARSK, ART4, ARV1, ARVCF, ARX, ASAH1, ASAP1, ASAP2, ASAP3, ASB1, ASB13, ASB16, ASB2, ASB3, ASB4, ASB6, ASB7, ASB8, ASB9, ASCC1, ASCC2, ASCC3, ASDURF, ASF1A, ASF1B,
ASGR1, ASH1L, ASH2L, ASIC1, ASIC2, ASIC4, ASL, ASMTL, ASNS, ASNSD1, ASPH, ASPHD1, ASPHD2, ASPM, ASPNAT, ASPSCR1, ASRGL1, ASS1, ASTE1, ASTN1, ASTN2, ASXL1, ASXL2, ASXL3, ATAD1,
ATAD2, ATAD2B, ATAD3A, ATAD3B, ATAD5, ATAT1, ATCAY, ATF1, ATF2, ATF3, ATF4, ATF5, ATF6, ATF6B, ATF7, ATF7-NPFF, ATF7IP, ATF7IP2, ATG10, ATG101, ATG12, ATG13, ATG14, ATG16L1, ATG16L2,
ATG2A, ATG3, ATG4A, ATG4B, ATG4C, ATG4D, ATG5, ATG7, ATG9A, ATG9B, ATIC, ATL1, ATL2, ATL3, ATM, ATMIN, ATN1, ATOH8, ATOSA, ATOSB, ATOX1, ATP10B, ATP10D, ATP11A, ATP11B,
ATP11C, ATP13A1, ATP13A2, ATP13A3, ATP13A4, ATP1A1, ATP1A3, ATP1B2, ATP1B3, ATP23, ATP2A1, ATP2A3, ATP2B1, ATP2B2, ATP2B3, ATP2B4, ATP2C1, ATP4A, ATP5F1A, ATP5F1B, ATP5F1C, ATP5F1D, ATP5F1E, ATP5IF1, ATP5MC1,
ATP5MC2, ATP5MC3, ATP5ME, ATP5MF, ATP5MF-PTCD1, ATP5MG, ATP5MJ, ATP5MK, ATP5PB, ATP5PD, ATP5PF, ATP5PO, ATP6AP1, ATP6AP1L, ATP6AP2, ATP6V0A1, ATP6V0A2, ATP6V0B, ATP6V0C, ATP6V0D1, ATP6V0E1, ATP6V0E2, ATP6V1A, ATP6V1B1, ATP6V1B2,
ATP6V1C1, ATP6V1D, ATP6V1E1, ATP6V1E2, ATP6V1F, ATP6V1G1, ATP6V1G2, ATP6V1G2-DDX39B, ATP6V1H, ATP7A, ATP7B, ATP8A1, ATP8B2, ATP8B3, ATP8B4, ATP9B, ATPAF1, ATPAF2, ATPSCKMT, ATR, ATRAID, ATRIP, ATRN, ATRX, ATXN1,
ATXN1L, ATXN2, ATXN2L, ATXN3, ATXN7, ATXN7L1, ATXN7L2, ATXN7L3, ATXN7L3B, AUH, AUNIP, AUP1, AURKA, AURKAIP1, AURKB, AURKC, AUTS2, AVEN, AVIL, AVL9, AVPI1, AVPR2, AXDND1, AXIN1, AXIN2,
AXL, AZI2, AZIN1, AZIN2, AZU1, B2M, B3GALNT2, B3GALT2, B3GALT4, B3GALT6, B3GAT3, B3GLCT, B3GNT2, B3GNT3, B3GNT4, B3GNT5, B3GNT6, B3GNT7, B4GALNT1, B4GALT1, B4GALT2, B4GALT3, B4GALT4, B4GALT5, B4GALT6,
B4GALT7, B4GAT1, B9D1, B9D2, BAALC, BABAM1, BABAM2, BACE1, BACE2, BACH1, BACH2, BAD, BAG1, BAG2, BAG3, BAG4, BAG5, BAG6, BAHCC1, BAHD1, BAIAP2, BAIAP2L1, BAIAP3, BAK1, BAMBI,
BANF1, BANK1, BANP, BAP1, BAP18, BARD1, BARHL1, BARHL2, BASP1, BATF, BATF2, BATF3, BAX, BAZ1B, BAZ2A, BAZ2B, BBC3, BBIP1, BBLN, BBOF1, BBOX1, BBS1, BBS10, BBS12, BBS2,
BBS4, BBS5, BBS7, BBS9, BBX, BCAM, BCAP29, BCAP31, BCAR1, BCAR3, BCAS2, BCAS3, BCAS4, BCAT1, BCAT2, BCCIP, BCDIN3D, BCKDHA, BCKDHB, BCKDK, BCL10, BCL11A, BCL11B, BCL2, BCL2A1,
BCL2L1, BCL2L11, BCL2L12, BCL2L13, BCL2L2, BCL3, BCL6, BCL6B, BCL7A, BCL7B, BCL7C, BCL9, BCL9L, BCLAF1, BCO2, BCOR, BCORL1, BCR, BCS1L, BDH1, BDH2, BDKRB2, BDP1, BECN1, BEND3,
BEND6, BEST1, BEST3, BET1, BET1L, BEX2, BEX4, BEX5, BFAR, BFSP1, BFSP2, BHLHA9, BHLHE40, BHLHE41, BHMT, BICD1, BICD2, BICDL1, BICDL2, BICRA, BICRAL, BID, BIN1, BIN2, BIN3,
BIRC2, BIRC3, BIRC5, BIRC6, BIRC7, BIVM, BIVM-ERCC5, BKGD, BLCAP, BLK, BLM, BLMH, BLNK, BLOC1S1, BLOC1S2, BLOC1S3, BLOC1S4, BLOC1S5, BLOC1S5-TXNDC5, BLOC1S6, BLTP1, BLTP2, BLTP3A, BLTP3B, BLVRA,
BLVRB, BLZF1, BMAL1, BMAL2, BMERB1, BMF, BMI1, BMP1, BMP2K, BMP6, BMP8A, BMP8B, BMPR1A, BMPR2, BMS1, BNIP1, BNIP2, BNIP3, BNIP3L, BNIP5, BOD1, BOD1L1, BOD1L2, BOLA1, BOLA3,
BOP1, BORA, BORCS5, BORCS6, BORCS7, BORCS7-ASMT, BORCS8, BPGM, BPHL, BPIFB1, BPIFB2, BPNT1, BPNT2, BPTF, BRAF, BRAP, BRAT1, BRCA1, BRCA2, BRCC3, BRD1, BRD10, BRD2, BRD3, BRD3OS,
BRD4, BRD7, BRD8, BRD9, BRF1, BRF2, BRI3, BRI3BP, BRICD5, BRIP1, BRIX1, BRK1, BRME1, BRMS1, BRMS1L, BROX, BRPF1, BRPF3, BRSK1, BRSK2, BRWD1, BRWD3, BSCL2, BSDC1, BSG,
BSN, BSND, BST2, BSX, BTAF1, BTBD1, BTBD10, BTBD19, BTBD2, BTBD6, BTBD7, BTBD9, BTD, BTF3, BTF3L4, BTG1, BTG2, BTG3, BTK, BTLA, BTN2A1, BTN2A2, BTN3A1, BTN3A2, BTN3A3,
BTRC, BUB1, BUB1B, BUB3, BUD13, BUD23, BUD31, BYSL, BZW1, BZW2, C10orf143, C10orf53, C11orf16, C11orf21, C11orf24, C11orf65, C11orf68, C11orf71, C11orf91, C11orf96, C11orf98, C12orf42, C12orf43, C12orf57, C12orf60,
C12orf76, C14orf119, C14orf180, C14orf93, C15orf40, C15orf61, C15orf62, C16orf46, C16orf54, C16orf86, C16orf95, C17orf100, C17orf107, C17orf113, C17orf58, C17orf67, C17orf75, C18orf21, C18orf32, C18orf54, C19orf12, C19orf25, C19orf33, C19orf38, C19orf44,
C19orf47, C19orf48P, C19orf53, C19orf73, C19orf81, C19orf84, C1D, C1GALT1, C1GALT1C1, C1GALT1C1L, C1orf105, C1orf116, C1orf122, C1orf159, C1orf162, C1orf174, C1orf185, C1orf21, C1orf216, C1orf232, C1orf35, C1orf50, C1orf52, C1orf53, C1orf56,
C1orf74, C1QBP, C1QC, C1QL1, C1QL4, C1QTNF1, C1QTNF6, C1RL, C2, C20orf204, C20orf96, C21orf58, C21orf91, C22orf23, C22orf31, C22orf39, C22orf46P, C2CD2, C2CD2L, C2CD3, C2CD4A, C2CD4B, C2CD5, C2orf15, C2orf42,
C2orf68, C2orf69, C2orf72, C2orf76, C2orf81, C2orf92, C3, C3AR1, C3orf18, C3orf38, C3orf62, C3orf80, C3orf85, C3orf86P, C4orf33, C4orf36, C4orf46, C5AR1, C5orf15, C5orf22, C5orf24, C5orf34, C5orf52, C5orf63, C6orf120,
C6orf136, C6orf47, C6orf52, C6orf62, C6orf89, C7orf25, C8A, C8B, C8G, C8orf33, C8orf44, C8orf58, C8orf74, C8orf76, C8orf82, C8orf88, C9, C9orf40, C9orf43, C9orf72, C9orf78, C9orf85, CA1, CA11, CA12,
CA13, CA14, CA2, CA5A, CA8, CAAP1, CAB39, CAB39L, CABIN1, CABLES1, CABLES2, CABP1, CABYR, CACFD1, CACNA1A, CACNA1C, CACNA1F, CACNA1G, CACNA1H, CACNA1S, CACNA2D4, CACNB1, CACNB3, CACNG7, CACTIN,
CACUL1, CACYBP, CAD, CADM2, CADM4, CAGE1, CALB1, CALB2, CALCA, CALCB, CALCOCO1, CALCOCO2, CALCRL, CALD1, CALM1, CALM2, CALM3, CALML4, CALR, CALR3, CALU, CAMK1, CAMK1D, CAMK2D, CAMK2G,
CAMK2N1, CAMK2N2, CAMK4, CAMKMT, CAMLG, CAMP, CAMSAP1, CAMSAP2, CAMSAP3, CAMTA1, CAMTA2, CAND1, CANT1, CANX, CAP1, CAPG, CAPN1, CAPN10, CAPN12, CAPN14, CAPN15, CAPN2, CAPN5, CAPN7, CAPN8,
CAPNS1, CAPRIN1, CAPRIN2, CAPS2, CAPZA1, CAPZA2, CAPZB, CARD10, CARD11, CARD14, CARD19, CARD8, CARD9, CARF, CARHSP1, CARINH, CARM1, CARMIL1, CARMIL2, CARNMT1, CARS1, CARS2, CASC3, CASD1, CASK,
CASKIN2, CASP10, CASP2, CASP3, CASP4, CASP6, CASP7, CASP8, CASP9, CASS4, CAST, CASTOR1, CASTOR3P, CASZ1, CAT, CATIP, CATSPER1, CATSPERD, CATSPERE, CATSPERG, CAV1, CAVIN3, CBARP, CBFA2T2, CBFA2T3,
CBFB, CBL, CBLB, CBLL1, CBLN1, CBLN3, CBR3, CBR4, CBX1, CBX2, CBX3, CBX4, CBX5, CBX6, CBX7, CBX8, CBY1, CBY2, CBY3, CC2D1A, CC2D1B, CC2D2B, CCAR1, CCAR2, CCDC102A,
CCDC102B, CCDC106, CCDC107, CCDC110, CCDC116, CCDC117, CCDC12, CCDC121, CCDC124, CCDC125, CCDC126, CCDC127, CCDC13, CCDC134, CCDC137, CCDC138, CCDC14, CCDC140, CCDC142, CCDC144A, CCDC146, CCDC148, CCDC15, CCDC150, CCDC152,
CCDC157, CCDC159, CCDC163, CCDC167, CCDC169, CCDC171, CCDC174, CCDC175, CCDC177, CCDC18, CCDC180, CCDC183, CCDC184, CCDC186, CCDC191, CCDC192, CCDC194, CCDC22, CCDC24, CCDC25, CCDC27, CCDC28A, CCDC28A-AS1, CCDC28B, CCDC3,
CCDC30, CCDC32, CCDC38, CCDC40, CCDC42, CCDC43, CCDC47, CCDC50, CCDC51, CCDC57, CCDC59, CCDC6, CCDC61, CCDC66, CCDC68, CCDC69, CCDC7, CCDC70, CCDC71, CCDC71L, CCDC74A, CCDC77, CCDC78, CCDC8, CCDC80,
CCDC82, CCDC83, CCDC85A, CCDC85B, CCDC85C, CCDC86, CCDC87, CCDC88A, CCDC88B, CCDC88C, CCDC9, CCDC90B, CCDC91, CCDC92, CCDC97, CCDC9B, CCER1, CCHCR1, CCIN, CCKBR, CCL15, CCL15-CCL14, CCL17, CCL20, CCL22,
CCL24, CCL25, CCL26, CCL27, CCL3, CCL3L1, CCL4, CCL4L1, CCL5, CCL8, CCM2, CCN1, CCN2, CCN3, CCNA1, CCNA2, CCNB1, CCNB1IP1, CCNB2, CCNB3, CCNC, CCND1, CCND2, CCND3, CCNDBP1,
CCNE1, CCNE2, CCNF, CCNG1, CCNG2, CCNH, CCNI, CCNJ, CCNJL, CCNK, CCNL1, CCNL2, CCNO, CCNT1, CCNT2, CCNY, CCNYL1, CCP110, CCPG1, CCR1, CCR10, CCR4, CCR5, CCR7, CCR8,
CCR9, CCRL2, CCS, CCSAP, CCSER2, CCT2, CCT3, CCT4, CCT5, CCT6A, CCT6B, CCT7, CCT8, CCZ1, CCZ1B, CD101, CD109, CD151, CD160, CD163L1, CD164, CD164L2, CD19, CD1D, CD22,
CD226, CD24, CD244, CD247, CD248, CD27, CD274, CD28, CD2AP, CD2BP2, CD300C, CD300LB, CD300LG, CD302, CD320, CD33, CD36, CD37, CD38, CD3D, CD3G, CD40, CD44, CD46, CD47,
CD48, CD52, CD53, CD55, CD58, CD59, CD63, CD68, CD69, CD70, CD72, CD74, CD79A, CD79B, CD80, CD82, CD83, CD86, CD8A, CD8B, CD93, CD99, CD99L2, CDA, CDADC1,
CDAN1, CDC123, CDC14A, CDC14B, CDC16, CDC20, CDC20B, CDC23, CDC25A, CDC25B, CDC25C, CDC26, CDC27, CDC34, CDC37, CDC37L1, CDC40, CDC42, CDC42BPA, CDC42BPB, CDC42BPG, CDC42EP1, CDC42EP2, CDC42EP3, CDC42EP4,
CDC42EP5, CDC42SE1, CDC42SE2, CDC45, CDC50A, CDC5L, CDC6, CDC7, CDC73, CDCA2, CDCA3, CDCA4, CDCA5, CDCA7, CDCA7L, CDCA8, CDH13, CDH15, CDH17, CDH22, CDH23, CDH24, CDH3, CDH5, CDHR1,
CDHR2, CDHR3, CDIN1, CDIP1, CDIPT, CDK1, CDK10, CDK11A, CDK11B, CDK12, CDK13, CDK14, CDK16, CDK17, CDK18, CDK19, CDK2, CDK20, CDK2AP2, CDK3, CDK4, CDK5, CDK5R1, CDK5R2, CDK5RAP1,
CDK5RAP2, CDK5RAP3, CDK6, CDK7, CDK8, CDK9, CDKAL1, CDKL1, CDKL2, CDKL3, CDKL5, CDKN1A, CDKN1B, CDKN1C, CDKN2A, CDKN2AIP, CDKN2B, CDKN2C, CDKN2D, CDKN3, CDNF, CDON, CDPF1, CDR2, CDS1,
CDS2, CDT1, CDV3, CDYL, CDYL2, CEACAM18, CEACAM21, CEACAM5, CEACAM7, CEBPA, CEBPB, CEBPD, CEBPE, CEBPG, CEBPZ, CEBPZOS, CECR2, CELA2A, CELF1, CELF2, CELF3, CELF4, CELF5, CELF6, CELSR2,
CELSR3, CEMIP, CEMIP2, CEMP1, CENATAC, CEND1, CENPA, CENPB, CENPBD1P, CENPC, CENPE, CENPF, CENPH, CENPI, CENPK, CENPL, CENPM, CENPN, CENPO, CENPP, CENPQ, CENPS, CENPS-CORT, CENPT, CENPU,
CENPW, CENPX, CEP104, CEP112, CEP120, CEP126, CEP128, CEP131, CEP135, CEP15, CEP152, CEP162, CEP164, CEP170, CEP170B, CEP19, CEP192, CEP20, CEP250, CEP290, CEP295, CEP295NL, CEP350, CEP41, CEP43,
CEP44, CEP55, CEP57, CEP57L1, CEP63, CEP68, CEP70, CEP72, CEP76, CEP78, CEP83, CEP85, CEP85L, CEP89, CEP95, CEP97, CEPT1, CERCAM, CERK, CERS1, CERS2, CERS4, CERS5, CERS6, CERT1,
CES1, CES2, CES3, CETN1, CETN2, CETN3, CFAP119, CFAP144, CFAP161, CFAP184, CFAP20, CFAP206, CFAP20DC, CFAP210, CFAP221, CFAP251, CFAP263, CFAP276, CFAP298, CFAP298-TCP10L, CFAP300, CFAP36, CFAP410, CFAP418, CFAP43,
CFAP45, CFAP52, CFAP53, CFAP54, CFAP57, CFAP58, CFAP61, CFAP65, CFAP68, CFAP69, CFAP70, CFAP74, CFAP91, CFAP95, CFAP96, CFAP97, CFAP97D1, CFAP99, CFB, CFDP1, CFL1, CFL2, CFLAR, CFP, CGA,
CGAS, CGB1, CGB2, CGB7, CGGBP1, CGN, CGREF1, CGRRF1, CHAC1, CHAC2, CHAF1A, CHAF1B, CHAMP1, CHAT, CHCHD1, CHCHD10, CHCHD2, CHCHD3, CHCHD4, CHCHD5, CHCHD6, CHCHD7, CHCT1, CHD1, CHD1L,
CHD2, CHD4, CHD6, CHD7, CHD8, CHD9, CHEK1, CHEK2, CHERP, CHFR, CHGA, CHGB, CHI3L2, CHIC1, CHIC2, CHID1, CHIT1, CHKA, CHKB, CHKB-CPT1B, CHLSN, CHM, CHML, CHMP1A, CHMP1B,
CHMP2A, CHMP2B, CHMP3, CHMP4A, CHMP4B, CHMP4C, CHMP5, CHMP6, CHMP7, CHN2, CHORDC1, CHP1, CHP2, CHPF, CHPF2, CHPT1, CHRAC1, CHRD, CHRDL2, CHRM1, CHRNA2, CHRNA4, CHRNA5, CHRNB1, CHRNB2,
CHRND, CHRNE, CHST10, CHST11, CHST12, CHST14, CHST15, CHST2, CHST7, CHSY1, CHTF18, CHTF8, CHTOP, CHUK, CHURC1, CHURC1-FNTB, CIAO1, CIAO2A, CIAO2B, CIAO3, CIAPIN1, CIART, CIB1, CIB2, CIB4,
CIC, CIITA, CILK1, CILP, CILP2, CIMAP1C, CIMIP2C, CIMIP5, CIMIP6, CINP, CIP2A, CIPC, CIRBP, CIROZ, CIRSR, CISD1, CISD2, CISD3, CISH, CIT, CITED1, CITED2, CITED4, CIZ1, CKAP2,
CKAP2L, CKAP5, CKB, CKLF, CKLF-CMTM1, CKM, CKS1B, CKS2, CLASP1, CLASP2, CLASRP, CLBA1, CLCC1, CLCF1, CLCN2, CLCN3, CLCN5, CLCN6, CLCN7, CLCNKA, CLCNKB, CLDN12, CLDN14, CLDN15, CLDN16,
CLDN23, CLDN3, CLDN6, CLDN7, CLDND1, CLDND2, CLEC16A, CLEC17A, CLEC1A, CLEC2D, CLEC7A, CLECL1, CLGN, CLHC1, CLIC1, CLIC2, CLIC4, CLIC5, CLINT1, CLIP1, CLIP2, CLK1, CLK2, CLK3, CLK4,
CLMB, CLMP, CLN3, CLN5, CLN8, CLNK, CLNS1A, CLOCK, CLP1, CLPB, CLPP, CLPTM1, CLPTM1L, CLPX, CLRN3, CLSPN, CLSTN1, CLSTN2, CLSTN3, CLTA, CLTB, CLTC, CLTCL1, CLU, CLUH,
CLUL1, CLVS1, CLYBL, CMAS, CMBL, CMC1, CMC2, CMC4, CMIP, CMPK1, CMPK2, CMSS1, CMTM3, CMTM4, CMTM6, CMTM8, CMTR1, CMTR2, CNBD2, CNBP, CNDP2, CNEP1R1, CNGA1, CNGA4, CNIH1,
CNIH2, CNIH3, CNIH4, CNKSR3, CNN1, CNN2, CNNM2, CNNM3, CNNM4, CNOT1, CNOT10, CNOT11, CNOT12, CNOT2, CNOT3, CNOT4, CNOT6, CNOT6L, CNOT7, CNOT8, CNOT9, CNP, CNPPD1, CNPY1, CNPY2,
CNPY3, CNPY4, CNR1, CNR2, CNRIP1, CNST, CNTD1, CNTFR, CNTN2, CNTN3, CNTN5, CNTNAP1, CNTNAP2, CNTNAP5, CNTRL, CNTROB, COA1, COA3, COA4, COA5, COA6, COA7, COA8, COASY, COCH,
COG1, COG2, COG3, COG4, COG5, COG6, COG7, COG8, COIL, COL15A1, COL16A1, COL19A1, COL1A1, COL20A1, COL4A5, COL4A6, COL6A1, COL7A1, COL8A2, COL9A2, COL9A3, COLEC11, COLGALT1, COLGALT2, COLQ,
COMMD1, COMMD10, COMMD2, COMMD3, COMMD3-BMI1, COMMD4, COMMD5, COMMD6, COMMD7, COMMD8, COMMD9, COMT, COMTD1, COP1, COPA, COPB1, COPB2, COPE, COPG1, COPG2, COPRS, COPS2, COPS3, COPS4, COPS5,
COPS6, COPS7A, COPS7B, COPS8, COPS9, COPZ1, COQ10A, COQ10B, COQ2, COQ3, COQ4, COQ5, COQ6, COQ7, COQ8A, COQ8B, COQ9, CORO1A, CORO1B, CORO1C, CORO2A, CORO6, CORO7, CORO7-PAM16, COTL1,
COX10, COX11, COX14, COX15, COX16, COX17, COX18, COX19, COX20, COX4I1, COX5A, COX5B, COX6A1, COX6B1, COX6C, COX7A2, COX7A2L, COX7B, COX7C, COX8A, COXFA4, COXFA4L2, COXFA4L3, CP, CPA5,
CPAMD8, CPAP, CPB2, CPD, CPEB1, CPEB2, CPEB3, CPEB4, CPED1, CPLANE2, CPLX1, CPLX2, CPLX3, CPNE1, CPNE2, CPNE5, CPNE7, CPNE8, CPOX, CPPED1, CPQ, CPS1, CPSF1, CPSF2, CPSF3,
CPSF4, CPSF6, CPSF7, CPT1A, CPT1C, CPT2, CPTP, CPXM1, CPZ, CR1L, CR2, CRABP2, CRACD, CRADD, CRAMP1, CRAT, CRB2, CRBN, CRCP, CREB1, CREB3, CREB3L1, CREB3L2, CREB3L3, CREB3L4,
CREB5, CREBBP, CREBL2, CREBRF, CREBZF, CREG1, CRELD1, CRELD2, CREM, CRHR1, CRIP1, CRIP2, CRIP3, CRIPAK, CRIPT, CRISPLD2, CRK, CRKL, CRLF1, CRLF2, CRLF3, CRLS1, CRNKL1, CROT, CRPPA,
CRTAP, CRTC1, CRTC2, CRTC3, CRY1, CRY2, CRYBA2, CRYBG1, CRYBG3, CRYL1, CRYM, CRYZ, CRYZL1, CS, CSAD, CSAG1, CSDE1, CSE1L, CSF1, CSF2RB, CSF3, CSGALNACT2, CSHL1, CSK, CSKMT,
CSMD1, CSNK1A1, CSNK1D, CSNK1E, CSNK1G1, CSNK1G2, CSNK1G3, CSNK2A1, CSNK2A2, CSNK2B, CSPP1, CSRNP1, CSRNP2, CSRP1, CST3, CST7, CSTB, CSTF1, CSTF2, CSTF2T, CSTF3, CSTPP1, CT45A1, CT55, CT62,
CTBP1, CTBP2, CTBS, CTC1, CTCF, CTCFL, CTDNEP1, CTDP1, CTDSP1, CTDSP2, CTDSPL, CTDSPL2, CTF1, CTH, CTHRC1, CTIF, CTNNA1, CTNNAL1, CTNNB1, CTNNBIP1, CTNNBL1, CTNND1, CTNS, CTPS1, CTR9,
CTRB1, CTSA, CTSB, CTSC, CTSD, CTSE, CTSF, CTSH, CTSV, CTSZ, CTTN, CTTNBP2, CTTNBP2NL, CTU1, CTU2, CTXN1, CUEDC1, CUEDC2, CUL1, CUL2, CUL3, CUL4A, CUL4B, CUL5, CUL7,
CUL9, CUTA, CUX1, CWC15, CWC22, CWC25, CWC27, CWF19L1, CWF19L2, CXADR, CXCL11, CXCL16, CXCL2, CXCL3, CXCL8, CXCR3, CXCR4, CXorf38, CXorf58, CXorf65, CXXC1, CXXC4, CXXC5, CYB561, CYB561A3,
CYB561D1, CYB561D2, CYB5A, CYB5B, CYB5D1, CYB5D2, CYB5R1, CYB5R2, CYB5R4, CYB5R5, CYBA, CYBC1, CYC1, CYCS, CYFIP2, CYGB, CYLD, CYP11A1, CYP19A1, CYP1A1, CYP1B1, CYP20A1, CYP26A1, CYP27A1, CYP2E1,
CYP2R1, CYP2U1, CYP39A1, CYP3A43, CYP3A5, CYP3A7, CYP46A1, CYP4F12, CYP4F3, CYP4V2, CYP51A1, CYP7A1, CYREN, CYRIA, CYRIB, CYS1, CYSRT1, CYSTM1, CYTH1, CYTH2, CYTH3, CYTH4, CYTIP, CZIB, DAAM1,
DAAM2, DAB1, DAB2, DACT1, DACT3, DAD1, DAG1, DAGLA, DAGLB, DALRD3, DAO, DAP, DAP3, DAPK1, DAPK2, DAPK3, DAPP1, DARS1, DARS2, DAXX, DAZAP1, DAZAP2, DBF4, DBF4B, DBI,
DBN1, DBNL, DBP, DBT, DCAF1, DCAF11, DCAF12, DCAF13, DCAF15, DCAF16, DCAF17, DCAF4, DCAF4L2, DCAF5, DCAF6, DCAF7, DCAF8, DCAKD, DCBLD1, DCBLD2, DCDC2, DCK, DCLRE1A, DCLRE1B, DCLRE1C,
DCP1A, DCP1B, DCP2, DCPH1, DCSTAMP, DCTD, DCTN1, DCTN2, DCTN3, DCTN4, DCTN5, DCTN6, DCTPP1, DCUN1D2, DCUN1D3, DCUN1D4, DCUN1D5, DCXR, DDA1, DDAH1, DDB1, DDB2, DDHD1, DDHD2, DDI2,
DDIAS, DDIT3, DDIT4, DDN, DDOST, DDR1, DDR2, DDRGK1, DDX1, DDX10, DDX11, DDX17, DDX18, DDX19A, DDX19B, DDX20, DDX21, DDX23, DDX24, DDX25, DDX27, DDX28, DDX31, DDX39A, DDX39B,
DDX3X, DDX3Y, DDX41, DDX42, DDX46, DDX47, DDX49, DDX5, DDX50, DDX51, DDX52, DDX53, DDX54, DDX55, DDX56, DDX59, DDX6, DDX60, DDX60L, DEAF1, DECR1, DECR2, DEDD, DEDD2, DEF6,
DEF8, DEFB121, DEFB133, DEK, DELE1, DENND10, DENND1A, DENND1B, DENND1C, DENND2A, DENND2B, DENND2C, DENND2D, DENND3, DENND4A, DENND4B, DENND4C, DENND5A, DENND5B, DENND6A, DENND6B, DENR, DEPDC1, DEPDC1B, DEPDC4,
DEPDC5, DEPDC7, DEPP1, DEPTOR, DERL1, DERL2, DERL3, DERPC, DESI1, DESI2, DET1, DEUP1, DEXI, DFFA, DFFB, DGAT1, DGAT2, DGAT2L6, DGCR2, DGCR6L, DGCR8, DGKA, DGKD, DGKE, DGKG,
DGKH, DGKI, DGKQ, DGKZ, DGLUCY, DGUOK, DHCR24, DHCR7, DHDDS, DHDH, DHFR, DHFR2, DHODH, DHPS, DHRS1, DHRS11, DHRS12, DHRS13, DHRS3, DHRS4L2, DHRS7, DHRS7B, DHRS9, DHRSX, DHTKD1,
DHX15, DHX16, DHX29, DHX30, DHX32, DHX33, DHX34, DHX35, DHX36, DHX37, DHX38, DHX40, DHX57, DHX58, DHX8, DHX9, DIABLO, DIAPH1, DIAPH3, DICER1, DIDO1, DIMT1, DIO1, DIO2, DIP2A,
DIP2B, DIP2C-AS1, DIPK1A, DIPK2A, DIRAS1, DIS3, DIS3L, DIS3L2, DISC1, DISP2, DISP3, DIXDC1, DKC1, DKK1, DKKL1, DLAT, DLC1, DLD, DLEC1, DLEU1, DLG2, DLG3, DLG4, DLG5, DLGAP4,
DLGAP5, DLL1, DLL3, DLL4, DLST, DLX1, DLX2, DLX3, DLX4, DLX6, DMAC2, DMAC2L, DMAP1, DMBX1, DMC1, DMGDH, DMKN, DMPK, DMRTC2, DMTF1, DMTN, DMWD, DMXL1, DMXL2, DNA2,
DNAAF1, DNAAF10, DNAAF11, DNAAF19, DNAAF2, DNAAF3, DNAAF5, DNAAF6, DNAAF8, DNAAF9, DNAH1, DNAH14, DNAH2, DNAH6, DNAH7, DNAH9, DNAI1, DNAI3, DNAI4, DNAI7, DNAJA1, DNAJA2, DNAJA3, DNAJB1, DNAJB11,
DNAJB12, DNAJB13, DNAJB14, DNAJB2, DNAJB4, DNAJB5, DNAJB6, DNAJB8, DNAJB9, DNAJC1, DNAJC10, DNAJC11, DNAJC12, DNAJC13, DNAJC14, DNAJC16, DNAJC17, DNAJC18, DNAJC19, DNAJC2, DNAJC21, DNAJC22, DNAJC24, DNAJC25, DNAJC25-GNG10,
DNAJC27, DNAJC28, DNAJC3, DNAJC30, DNAJC4, DNAJC5, DNAJC5G, DNAJC6, DNAJC7, DNAJC8, DNAJC9, DNAL1, DNAL4, DNALI1, DNASE1, DNASE1L1, DNASE1L3, DNASE2, DNER, DNHD1, DNLZ, DNM1, DNM1L, DNM2, DNM3,
DNMBP, DNMT1, DNMT3A, DNMT3B, DNPEP, DNPH1, DNTTIP1, DNTTIP2, DOC2A, DOCK10, DOCK11, DOCK2, DOCK4, DOCK6, DOCK7, DOCK8, DOCK9, DOHH, DOK1, DOK2, DOK3, DOK4, DOLK, DOLPP1, DONSON,
DOP1A, DOP1B, DORIP1, DOT1L, DPAGT1, DPCD, DPEP1, DPEP2NB, DPF1, DPF2, DPF3, DPH1, DPH2, DPH3, DPH5, DPH6, DPH7, DPM1, DPM2, DPM3, DPP3, DPP6, DPP7, DPP8, DPP9,
DPY19L1, DPY19L2, DPY19L3, DPY19L4, DPY30, DPYSL2, DPYSL4, DPYSL5, DQX1, DR1, DRAM1, DRAM2, DRAP1, DRAXIN, DRC10, DRC11L, DRC12, DRC2, DRC3, DRC4, DRC5, DRC7, DRC8, DRC9, DRD2,
DRG1, DRG2, DROSHA, DSC2, DSCAML1, DSCC1, DSCR4, DSCR8, DSE, DSG2, DSN1, DSP, DST, DSTN, DSTYK, DTD1, DTD2, DTHD1, DTL, DTNA, DTNB, DTNBP1, DTWD1, DTWD2, DTX4,
DTYMK, DUS1L, DUS2, DUS3L, DUS4L, DUSP1, DUSP10, DUSP11, DUSP12, DUSP13B, DUSP14, DUSP16, DUSP18, DUSP19, DUSP2, DUSP21, DUSP22, DUSP23, DUSP28, DUSP3, DUSP4, DUSP5, DUSP7, DUSP8, DUSP9,
DUT, DUXB, DVL1, DVL2, DVL3, DXO, DYM, DYNC1H1, DYNC1I1, DYNC1I2, DYNC1LI1, DYNC1LI2, DYNC2H1, DYNC2I1, DYNC2I2, DYNC2LI1, DYNLL1, DYNLL2, DYNLRB1, DYNLRB2, DYNLT1, DYNLT2, DYNLT2B, DYNLT3, DYNLT4,
DYRK1A, DYRK1B, DYRK2, DYRK3, DYRK4, DYSF, DYTN, DZANK1, DZIP3, E2F1, E2F2, E2F3, E2F4, E2F5, E2F6, E2F7, E2F8, E4F1, EAF1, EAF2, EAPP, EARS2, EBAG9, EBF1, EBF2,
EBF4, EBI3, EBNA1BP2, EBP, EBPL, ECD, ECE1, ECE2, ECH1, ECHDC1, ECHDC2, ECHS1, ECI1, ECI2, ECM1, ECM2, ECPAS, ECSIT, ECT2, EDARADD, EDC3, EDC4, EDEM1, EDEM2, EDEM3,
EDF1, EDN1, EDN2, EDRF1, EEA1, EED, EEF1A1, EEF1AKMT1, EEF1AKMT2, EEF1AKMT3, EEF1AKMT4, EEF1AKMT4-ECE2, EEF1B2, EEF1D, EEF1E1, EEF1E1-BLOC1S5, EEF1G, EEF2, EEF2K, EEF2KMT, EEFSEC, EEIG1, EEIG2, EEPD1, EFCAB10
